Organism: Homo sapiens
Source: DisGeNET, all sources
Class: Neoplastic Process

Score 0.3 or more (13):
TNFRSF8 CSF3 GATA3 GSTP1 IFNA2 NFKBIA PTPN1 PVT1 REL CFLAR MTHFD2 UGT1A1 KLHDC8B

Disease: Hodgkin lymphoma, lymphocyte depletion
UMLS: C0152267
